Gene set: regulation of n-methyl-d-aspartate selective glutamate receptor activity
Species: Homo sapiens
Database: Harmonizome dataset GO Biological Process Annotations
Description: Any process that modulates the frequency, rate or extent of N-methyl-D-aspartate selective glutamate receptor activity. (Gene Ontology, GO_2000310)
Link: http://amigo.geneontology.org/amigo/term/GO:2000310
Set type: biological process
Association: gene-biological process associations from curated gene annotations
Measurement: association by literature curation

Genes (14):
CRH, CRHBP, DAPK1, DLG4, MAPK8IP2, MEF2C, NLGN1, NLGN3, OPRM1, PPARGC1A, PTK2B, RASGRF1, RASGRF2, RELN
